# benzene-containing compound metabolic process

Organism: Pseudomonas aeruginosa PAO1
Source: Gene Ontology annotations
Aspect: biological process
Evidence codes: IEA electronic annotation

The chemical reactions and pathways involving benzene, C6H6, a volatile, very inflammable liquid, contained in the naphtha produced by the destructive distillation of coal, from which it is separated by fractional distillation, or any of its derivatives.

Genes annotated directly (1):
- hpaC (4-hydroxyphenylacetate 3-monooxygenase small subunit): involved in, IEA

Further genes annotated to more specific terms (22):
antB, fadA, fahA, hpaA, mdlC, PA0242, PA2085, PA2940, PA3454, PA3589, PA4128, PA5184, pabC, pcaB, pcaF, pcaH, pcaQ, pcaR, pchA, pchB, pobA, xylY

Identifier: GO:0042537
Synonyms: benzene and derivative metabolic process; benzene and derivative metabolism; benzene-containing compound metabolism
Parent terms: is a metabolic process
Child terms with annotated genes: 4-aminobenzoate biosynthetic process (1); salicylic acid metabolic process (3); phenylacetate catabolic process (7); benzoate metabolic process (1); mandelate metabolic process (1); 3-phenylpropionate catabolic process (3); 3,4-dihydroxybenzoate metabolic process (6); homogentisate catabolic process (1)
